Transcription factor: TAL1 (TAL bHLH transcription factor 1, erythroid differentiation factor)
Species: Homo sapiens
Database: ChEA3 tissue library, other lower GI
Content: genes co-expressed with the factor in samples of this tissue

Co-expressed genes (300):
ZNF518A, ZNF550, HAPSTR1, CASP8AP2, FAM91A1, ZNF267, ADAM20P1, LRRC8B, RP11-1277A3.2, STAT4, MGAT2, PZP2P, ZNF761, AC007875.2, CERS6, SCAMP1, CCDC150P1, ZNF512, RP11-343C2.7, ALG10, ZNF831, CD96, SLC30A5, PARGP1, SUGT1P1,
MAL2, ANKRD18DP, GCOM1, GPR65, RP4-777O23.3, RRN3P2, CDH9, SMG1P6, GNRHR, SEPTIN14P19, YTHDF3, FAM91A3P, AC092835.2, HSD3B1, STK4, CAVIN2, RP11-295P9.13, MCTP2, AC068279.3, RP11-206L10.8, POLR1HASP, NBPF1, SPECC1L-ADORA2A, TAS2R12P, EAF1,
RP11-146B14.1, TMEM71, AC007326.1, FUT4, CEP164P1, MRPS31P4, RP11-848G14.2, RP11-248C1.3, GXYLT1P4, DEFB109A, AC016582.2, RP11-495P10.10, RP11-815J4.6, SCG3, ZNF410, AC009120.3, RPL23AP81, SEC22B, LINC03124, CLVS2, SEPTIN7P6, SIGLEC6, EIF2AK3, ZRANB1, CSNK1A1,
LRRC7, UBE2L4, GPN1, CADM3, RP1-152L7.5, ZNF337, TTN, MSH5-SAPCD1, OR2C3, PTPRB, CTD-2083E4.5, SMURF2P1, CTD-2116N17.1, RP11-1305N21.3, CRHBP, PPP1R2, MYOT, RPSAP41, LINC00431, RP11-496H1.1, ENDOU, IL2RA, BMS1P2, SMAD1, ENPP7P8,
RNY4P13, GS1-114I9.3, NLRP3P1, LRRC37A6P, DONSON, CTD-2649C14.1, PLGLB2, CTD-2313N18.7, RP11-453E17.3, BMS1P1, OVOS2P, SMIM35, CHRNB2, OR2AT1P, ULK4P1, ZNF705EP, MAP2K1, AC098826.5, CRYZP2, RP11-15B24.5, AC010547.9, AC144568.4, ZNF101P2, KDM4E, RP11-497H16.7,
PRIM2, PARG, RP11-550I24.3, OR2A42, ZP3RP, FOXD3, H3C1, CD101, ENPP7P4, RP11-726G1.1, PIK3R6, RP11-50E11.2, AP1B1P1, RP11-262H14.11, ZNF23, GS1-124K5.8, SNRK, RP11-611O2.3, RP11-572F4.1, HNRNPA1P34, PHB1P12, AF011889.5, FMO2, ESRRAP2, FAM90A2P,
RP5-875O13.6, RP11-23J9.7, IL36RN, CASP1P2, CALHM6, RP11-74C1.2, BEND3P1, RP3-511B24.5, DFFBP1, DEFB109D, NPY2R, ANKRD18CP, XKR7, TSLP, RP11-702H23.2, RP11-128B16.5, CC2D2B, CR848007.2, SPTLC1P1, PTP4A1P6, PARP4P3, KHDRBS2, RP11-303G3.6, RP5-1173I20.1, GLYATL1P1,
GOLGA2P11, CD99P1, RP11-464D20.2, CTC-459F4.6, DEFB109B, MRPL35P2, RP11-55J15.2, OOSP1, HMGN2P28, RP11-756A22.7, ACKR5, SMURF2, OFD1P6Y, NFATC3, RP11-69H7.2, ALPP, H1-12P, U82670.9, ABCB1, RPL23AP17, CTC-250P20.2, RP11-553K23.2, AC007283.4, OR5BK1P, CDRT15,
AP002884.2, RP11-308D16.2, NT5C1B, SEC16B, BMS1, RP11-741G21.1, PGBD4P3, COCH, RP11-369J21.13, MRPS31P5, OR5BT1P, CCDC196, RP11-478C6.2, MMRN2, NBPF22P, PRSS51, RP11-167N24.3, UHRF2P1, AP005242.1, SIGLEC17P, CTC-295J13.3, RP11-43F13.1, UBE2L2, MRPS6P2, AL450992.6,
TPTE2, OR2A1, RP11-83J16.3, CTD-2547E10.6, ENPP7P2, HCG27, CTXN2, RP11-433C9.3, RP11-403I13.9, TMEM247, PTPRQ, METTL21EP, RP11-58C22.1, FAM25A, ZNF839P1, FADS2B, RSU1P3, RP11-456N14.6, RTL1, NUP210P3, CTC-527H23.1, NBPF6, TRGV1, DGKK, RP11-345F18.1,
ATXN3L, RP11-157L3.6, H2BP2, PKD1L3, SPATA20P1, TBC1D14, RP11-15B24.3, PTMAP4, MT1CP, RP11-84A14.6, ZBTB32, RP11-472I20.5, RPL23AP34, NIPA2P1, RP11-536C10.20, RP11-382B18.5, RP11-40F6.1, KCNJ10, RP11-231P20.5, ACSM5P1, RP11-100G15.12, RP11-403I13.4, NR2E3, RP11-62H7.3, UBE2Q2P6,
RP11-12A20.13, KRT18P31, RBMY2EP, COX7BP2, BMS1P7, LDHAL6B, NBPF4, AC010642.2, VENTXP6, RP11-474N8.9, HMGN2P47, TRGV3, RBBP4P2, BEAN1, RP11-763B22.3, API5P2, RP11-72I2.1, GPR79P, RP11-193F5.4, TCAF2P1, RP11-141C7.5, RP11-236F9.2, TMEM238L, RP11-266K4.1, ANTXRLP1
